# noradrenergic neuron development

Organism: Rattus norvegicus
Source: Gene Ontology annotations
Aspect: biological process
Evidence codes: IEA electronic annotation; ISO sequence orthology; ISS sequence or structural similarity

The process whose specific outcome is the progression of a noradrenergic neuron over time, from initial commitment of the cell to a specific fate, to the fully functional differentiated cell.

Genes annotated directly (5):
- Insm1 (INSM transcriptional repressor 1): involved in, ISO
- Rnf220 (ring finger protein 220): acts upstream of or within, ISO
- Phox2b (paired-like homeobox 2b): involved in, ISO
- Ascl1 (achaete-scute family bHLH transcription factor 1): involved in, ISS; IEA; ISO
- Zc4h2 (zinc finger C4H2-type containing): acts upstream of or within, ISO

Identifier: GO:0003358
Synonyms: norepinephrine secreting neuron development
Parent terms: is a neuron development; part of noradrenergic neuron differentiation
